Organism: Homo sapiens
Source: Rat Genome Database disease ontology annotations
Evidence codes: EXP inferred from experiment; IAGP association of genotype and phenotype; ISS sequence or structural similarity

Genes annotated directly (1):
- TNFRSF1A (TNF receptor superfamily member 1A): EXP from CTD; IAGP from ClinVar; IAGP from ClinVar PMID:10199409; 25 more | susceptibility, IAGP from OMIM

Disease: TNF receptor-associated periodic syndrome
An autoinflammatory disease characterized by recurrent fever, abdominal pain, localized tender skin lesions, arthralgia and myalgia associated with skin, joint, ocular and serosal inflammation that has material basis in heterozygous mutation in the TNFRSF1A gene on chromosome 12p13.
Identifier: DOID:0090018
Synonyms: autosomal dominant familial periodic fever; familial hibernian fever; FHF; FPF; hibernian fever; TNF receptor 1-associated periodic syndrome
Parent terms: is a autosomal dominant disease; is a autoinflammatory disease; is a Hereditary Autoinflammatory Diseases
